Organism: Xenopus tropicalis
Source: Gene Ontology annotations
Aspect: biological process
Evidence codes: IBA biological aspect of ancestor; IEA electronic annotation

Genes annotated directly (2):
- LOC101733659: involved in, IBA
- ticam1 (TIR domain-containing adapter molecule 1): acts upstream of or within, IEA

GO term: TRIF-dependent toll-like receptor signaling pathway
The series of molecular signals initiated by a ligand binding to a toll-like receptor where the TRIF adaptor mediates transduction of the signal. Toll-like receptors directly bind pattern motifs from a variety of microbial sources to initiate an innate immune response.
Identifier: GO:0035666
Synonyms: Toll/IL-1 receptor (TIR) domain-containing adaptor-dependent TLR signaling pathway; TRIF-dependent TLR signaling pathway; TRIF-dependent toll-like receptor signalling pathway
Parent terms: is a MyD88-independent toll-like receptor signaling pathway
